# Dyskinetic Syndrome

Organism: Homo sapiens
Source: Enrichr library GeDiPNet 2023
Set type: genes associated with a disease
Resource: http://gedipnet.bicnirrh.res.in/

Genes (192):
AARS1, ACTL6B, ADCY5, AFG2A, AGA, AIMP1, AP3B2, APTX, ARV1, ARX, ATP13A2, ATP1A3, ATP6V1A, ATXN10, B3GALNT2, B4GALNT1, BMPR1A, CACNA1A, CACNA1B, CAMK2B, CASK, CC2D1A, CDKL5, CLIP1, CLTC,
CNKSR2, CP, CRADD, CRBN, CSTB, CUX2, CYFIP2, DCPS, DDX3X, DEAF1, DHDDS, DNAJC13, DNAJC19, DNAJC6, DNM1, DRD2, EDC3, EEF1A2, EIF4G1, EPCAM, EZR, FAN1, FBXO31, FERRY3, FGF12,
FMN2, FOXG1, FRRS1L, FTL, GABRB2, GABRB3, GABRG2, GBA1, GCDH, GIGYF2, GNAO1, GNAS, GRIK2, GRIN1, GRIN2B, GRIN2D, HCN1, HNMT, HTR2A, HTRA2, INPP5K, KCNA1, KCNA2, KCNB1, KCNMA1,
KCNQ2, KCNQ3, KDM5B, KRAS, LINS1, LMAN2L, LRRK2, MAN1B1, MBOAT7, MECR, MED23, MED25, METTL23, MLH1, MLH3, MSH2, MSH6, MT-ATP6, MT-ND1, MT-ND2, MT-ND3, MT-ND4, MT-ND5, MT-ND6, MT-TK,
MT-TL1, MT-TV, MT-TW, MYORG, NDST1, NDUFA13, NDUFAF3, NDUFB8, NDUFS2, NDUFS4, NDUFS8, NECAP1, NEUROD2, NSUN2, NTRK2, NUS1, OPRM1, PARK7, PARS2, PDE10A, PDGFB, PDYN, PGAP1, PIGC, PIGP,
PIGQ, PIK3CA, PINK1, PMS1, PMS2, PNKD, PNKP, PNPT1, PODXL, PPP1R1B, PPP3CA, PRKN, PRKRA, PRRT2, PRSS12, RAB39B, RPS20, RSRC1, SARS1, SCN2A, SCN3A, SCN8A, SCO2, SEMA4A, SEPSECS,
SIK1, SIL1, SLC13A5, SLC1A2, SLC25A22, SLC2A1, SLC30A9, SLC39A14, SLC45A1, SLC46A1, SLC6A3, SNCA, ST3GAL3, ST3GAL5, STX16, STXBP1, SURF1, SYNGAP1, SYNJ1, SYT1, SZT2, TECR, TGFBR2, TMEM43, TNIK,
TRAK1, TRAPPC9, TRIM8, TSPEAR, TSPEAR-AS1, TUSC3, UBA5, UCHL1, VPS13C, VPS35, WARS2, WASHC4, WIPI2, WWOX, XK, YWHAG, ZC3H14
